PMC6797824-Table 3.DOCX-0-STAT5B STAT5B
Homo sapiens, Enrichr library Rummagene transcription factors

Study: PMC6797824
Set type: gene sets mined from supplementary tables of open-access papers
Resource: https://rummagene.com/

Genes (27):
STIM1, STING1, STK4, STX11, STXBP2, TAP1, TAP2, TAPBP, TBK1, TBX1, TCIRG1, TCN2, TERT, TFRC, THBD, TICAM1, TINF2, TIRAP, TLR3, TMC6, TMC8, TNFAIP3, TNFRSF11A, TNFRSF13B, TNFRSF13C,
TNFRSF1A, TNFRSF4
